# positive regulation of mitochondrial electron transport, NADH to ubiquinone

Organism: Gallus gallus
Source: Gene Ontology annotations
Aspect: biological process
Evidence codes: IEA electronic annotation

Any process that activates or increases the frequency, rate or extent of mitochondrial electron transport, NADH to ubiquinone.

Genes annotated directly (2):
- ISCU (iron-sulfur cluster assembly enzyme): involved in, IEA
- PARK7 (Parkinsonism associated deglycase): involved in, IEA

Identifier: GO:1902958
Synonyms: positive regulation of oxidative phosphorylation, NADH to ubiquinone; up regulation of mitochondrial electron transport, NADH to ubiquinone; up regulation of oxidative phosphorylation, NADH to ubiquinone; up-regulation of mitochondrial electron transport, NADH to ubiquinone; up-regulation of oxidative phosphorylation, NADH to ubiquinone; upregulation of mitochondrial electron transport, NADH to ubiquinone
Parent terms: is a positive regulation of cellular respiration; is a regulation of mitochondrial electron transport, NADH to ubiquinone
Regulates: positively regulates mitochondrial electron transport, NADH to ubiquinone
